primary ovarian insufficiency 7
Rattus norvegicus, Rat Genome Database disease ontology annotations

A primary ovarian insufficiency that has material basis in heterozygous mutation in the NR5A1 gene on chromosome 9q33.

Identifier: DOID:0080864
Synonyms: POF7; premature ovarian failure 7
Parent terms: is a autosomal dominant disease; is a primary ovarian insufficiency
Evidence codes: ISO sequence orthology

Genes annotated directly (1):
- Nr5a1 (nuclear receptor subfamily 5, group A, member 1): ISO from CTD; ISO from OMIM; ISO from ClinVar PMID:17940071
